GO term: cytoskeletal protein binding
Species: Escherichia coli K-12
Database: Gene Ontology annotations
Description: Binding to a protein component of a cytoskeleton (actin, microtubule, or intermediate filament cytoskeleton).
Identifier: GO:0008092
Parent terms: is a protein binding
Aspect: molecular function
Evidence codes: IDA direct assay

Genes annotated directly (2):
- cbtA (cytoskeleton-binding toxin CbtA): enables, IDA PMID:21166897
- cbeA (cytoskeleton bundling-enhancing antitoxin CbeA): enables, IDA PMID:22515815
